Disease: Witteveen-Kolk syndrome
Species: Drosophila melanogaster
Database: Alliance of Genome Resources disease annotations
Description: An autosomal dominant intellectual developmental disorder characterized by distinctive facial features, microcephaly, short stature, and mildly impaired intellectual development with delayed cognitive and motor development and subtle anomalies on MRI-brain imaging that has material basis in heterozygous mutation in the SIN3A gene on chromosome 15q24.
Identifier: DOID:0070803
Synonyms: SIN3A-RELATED DISORDERS; WITKOS
Parent terms: is a autosomal dominant intellectual developmental disorder
Evidence codes: IEA electronic annotation

Associated genes (1):
- Sin3A (Sin3A): implicated via orthology, IEA based on SIN3A (Hsa)
